brain (part 1 of 5)
Danio rerio, ZFIN single-gene phenotypes, by affected structure or process

Cavitated compound organ which is comprised of gray and white matter and surrounds the cerebral ventricular system.

Identifier: ZFA:0000008
Parent terms: is a anatomical entity; is a cavitated compound organ; part of central nervous system
Child terms with annotated genes: hindbrain (705); midbrain hindbrain boundary (203); brain vasculature (94); forebrain (661); midbrain (517); forebrain midbrain boundary (6); choroid plexus (18); supraoptic tract (6); brain nucleus (104); granule cell (9)
Aspect: zebrafish anatomy
Further genes annotated only to more specific terms: 750

Genes whose perturbation gives this phenotype (1216):
- abcc4: (ventricular system edematous) abcc4<zf560/zf560> ZDB-PUB-140901-1; (hydrocephalic) abcc4<zf560/zf560> ZDB-PUB-140901-1
- abcd1: (apoptotic process increased process quality) abcd1<sa509/sa509>; vu19Tg ZDB-PUB-170916-8; (oligodendrocyte spatial pattern) abcd1<sa509/sa509>; vu19Tg ZDB-PUB-170916-8; (oligodendrocyte decreased amount) abcd1<sa509/sa509>; vu19Tg ZDB-PUB-170916-8; 3 more
- acadvl: (apoptotic process increased occurrence) WT + MO1-acadvl ZDB-PUB-141203-70; (cell population proliferation decreased occurrence) WT + MO1-acadvl ZDB-PUB-141203-70
- acd: (morphology) WT + MO1-acd ZDB-PUB-110214-36; (apoptotic) WT + MO1-acd ZDB-PUB-110214-36
- actl6a: (necrotic) actl6a<hi1072Tg> ZDB-PUB-060503-2
- acvr1l (activin A receptor, type 1 like): (microglial cell absent) acvr1l<tm110b/tm110b> ZDB-PUB-180705-4
- ada2b: (hemorrhagic) sd2Tg; y1Tg + MO1-ada2b ZDB-PUB-150213-4
- adamts3: (hemorrhagic) WT + CRISPR1-adamts3 + CRISPR2-adamts3 + CRISPR3-adamts3 + CRISPR4-adamts3 ZDB-PUB-220519-10
- adamts9: (hydrocephalic) AB + MO2-adamts9 ZDB-PUB-190105-9; (hydrocephalic) AB + MO1-adamts9 ZDB-PUB-190105-9
- adcy1a: (decreased size) WT + MO1-adcy1a ZDB-PUB-140404-14
- adcy1b: (decreased size) WT + MO1-adcy1b ZDB-PUB-140404-14
- adgra2: (endothelial cell decreased amount) adgra2<sj22/sj22>; sj1Tg; y1Tg ZDB-PUB-170404-17; (vasculature decreased amount) adgra2<sj22/sj22>; sj3Tg ZDB-PUB-221213-2; (endothelial cell development decreased occurrence) adgra2<sj22/sj22>; sj1Tg; y1Tg ZDB-PUB-170404-17; 4 more
- adsl (adenylosuccinate lyase): (hydrocephalic) AB/EKW + MO1-adsl ZDB-PUB-220209-9; (decreased size) AB/EKW + MO1-adsl ZDB-PUB-220209-9
- adss2l: (necrotic) adssl<hi1433Tg> ZDB-PUB-060503-2; (necrotic) adssl<hi4042Tg> ZDB-PUB-060503-2; (necrotic) adssl<hi3081Tg> ZDB-PUB-060503-2
- agbl5: (hydrocephalic) AB + MO1-agbl5 ZDB-PUB-130918-12; (hydrocephalic) WT + MO2-agbl5 ZDB-PUB-140513-128
- agtpbp1: (hydrocephalic) WT + MO2-agtpbp1 ZDB-PUB-140513-128; (hydrocephalic) AB + MO1-agtpbp1 ZDB-PUB-130918-12
- ahctf1: (degenerate) ahctf1<ti262c/ti262c> ZDB-PUB-970210-16
- ahcyl1: (necrotic) WT + MO1-ahcyl1 ZDB-PUB-060616-32; (morphology) WT + MO2-ahcyl1 ZDB-PUB-060616-32; (necrotic) WT + MO2-ahcyl1 ZDB-PUB-060616-32; 1 more
- ahi1 (Abelson helper integration site 1): (hydrocephalic) AB/TU + MO1-ahi1 ZDB-PUB-150127-15; (hydrocephalic) WT + MO1-ahi1 ZDB-PUB-111013-17
- ahr2: (spatial pattern) ahr2<uab147/uab147> ZDB-PUB-221217-2
- aimp1a: (vasculature development disrupted) s843Tg + MO1-aimp1a ZDB-PUB-211207-27
- ak5: (hydrocephalic) WT + MO1-ak5 ZDB-PUB-161203-11; (hydrocephalic) WT + MO2-ak5 ZDB-PUB-161203-11
- akt1: (malformed) TU + MO1-akt1 ZDB-PUB-130201-5; (malformed) TU + MO2-akt1 ZDB-PUB-130201-5
- aldoaa: (morphology) WT + MO1-aldoaa ZDB-PUB-120510-20
- alk: (neuron undifferentiated) WT + MO2-alk + MO3-alk ZDB-PUB-130610-68
- amfra: (decreased amount) amfra<re31/re31> ZDB-PUB-230430-37; (rough endoplasmic reticulum dilated) amfra<re31/re31> ZDB-PUB-230430-37; (perinuclear region of cytoplasm increased size) amfra<re31/re31> ZDB-PUB-230430-37; 2 more
- angpt1: (decreased size) mi2Tg + MO1-angpt1 ZDB-PUB-150626-9
- anh: (apoptotic) anh<m767/m767> (AB) ZDB-PUB-970210-18; (degenerate) anh<m767/m767> (AB) ZDB-PUB-970210-18; (quality) anh<m403> (AB) ZDB-PUB-060503-2; 3 more
- ankk1: (increased amount) ankk1<qm3/qm3> (TU) ZDB-PUB-220226-24
- ankle2: (decreased size) ankle2<oi5/oi5> (AB) ZDB-PUB-220809-14; (nuclear envelope organization decreased process quality) ankle2<oi5/oi5> (AB) ZDB-PUB-220809-14; (nuclear envelope malformed) ankle2<oi5/oi5> (AB) ZDB-PUB-220809-14
- aoi: (degenerate) aoi<tr222d/tr222d> ZDB-PUB-970210-19; (necrotic) aoi<tr222d/tr222d> ZDB-PUB-060503-2
- ap1m1: (morphology) AB + MO1-ap1m1 ZDB-PUB-131115-9
- ap1m3 (adaptor related protein complex 1 subunit mu 3): (morphology) AB + MO1-ap1m3 ZDB-PUB-131115-9
- apex1: (deformed) WT + MO1-apex1 + MO2-apex1 + MO3-apex1 ZDB-PUB-060921-7; (morphology) WT + MO4-apex1 ZDB-PUB-190427-6
- aplnrb: (necrotic) WT + MO2-aplnrb ZDB-PUB-070310-9
- apo: (quality) apo<m491> (AB) ZDB-PUB-060503-2; (quality) apo<m404> (AB) ZDB-PUB-060503-2
- appb: (decreased amount) appb<zf3355/zf3355> (AB) ZDB-PUB-200625-3
- apt: (necrotic) apt<m597> (AB) ZDB-PUB-060503-2
- aqb: (necrotic) aqb<to260b/to260b> ZDB-PUB-970210-11; (necrotic) aqb<to260b/to260b> ZDB-PUB-060503-2
- arglu1a: (decreased size) WT + MO1-arglu1a + MO4-tp53 ZDB-PUB-190131-4; (decreased amount) WT + MO1-arglu1a + MO4-tp53 ZDB-PUB-190131-4
- arhgef10: (decreased amount) arhgef10<zf4077/+> (TU) ZDB-PUB-220127-4; (absent) arhgef10<zf4077/zf4077> (TU) ZDB-PUB-220127-4
- arhgef17: (hemorrhagic) s843Tg; sd2Tg + MO1-arhgef17 ZDB-PUB-180713-12; (hemorrhagic) WT + MO1-arhgef17 ZDB-PUB-180713-12; (hemorrhagic) s843Tg; sd2Tg + MO2-arhgef17 ZDB-PUB-180713-12; 1 more
- arhgef7b: (hemorrhagic) arhgef7b<m292/m292> (IND) ZDB-PUB-070629-9; (cell death increased occurrence) arhgef7b<m292/m292>; gl23Tg; i114Tg ZDB-PUB-181127-78; (hydrocephalic) arhgef7b<m292/m292> (IND) ZDB-PUB-070629-9; 15 more
- arrb1: (decreased size) WT + MO1-arrb1 ZDB-PUB-150912-14; (decreased size) WT + MO3-arrb1 ZDB-PUB-150912-14
- arrb2b: (decreased size) WT + MO1-arrb2b ZDB-PUB-150912-14
- arxa: (action potential increased occurrence) arxa<s3005/s3005> ZDB-PUB-210605-3; (action potential increased frequency) arxa<s3005/s3005> ZDB-PUB-210605-3; (CNS interneuron decreased amount) arxa<s3005/s3005> ZDB-PUB-210605-3
- asah1b: (decreased amount) asah1b<zf3576/zf3576> (AB/TL) ZDB-PUB-220323-35
- ascl1a: (quality) ascl1a<t25215/t25215> ZDB-PUB-060503-2
- asphd1 (aspartate beta-hydroxylase domain containing 1): (morphology) WT + MO1-asphd1 ZDB-PUB-120510-20
- atad5a: (decreased size) atad5a<kh33/kh33> ZDB-PUB-210815-5
- atat1: (edematous) WT + MO1-atat1 ZDB-PUB-100929-8
- atg4da (autophagy related 4D, cysteine peptidase a): (decreased size) AB + MO1-atg4da ZDB-PUB-150416-2; (hydrocephalic) AB + MO1-atg4da ZDB-PUB-150416-2
- atl: (folded) atl<tm48/tm48> ZDB-PUB-970210-17; (folded) atl<ty86a/ty86a> ZDB-PUB-970210-17; (quality) atl<ty86a> ZDB-PUB-060503-2; 5 more
- atoh8: (shape) AB + MO2-atoh8 + MO5-tp53 ZDB-PUB-100614-28; (shape) AB + MO1-atoh8 + MO5-tp53 ZDB-PUB-100614-28
- atp13a2: (decreased amount) atp13a2<nii1/nii1> ZDB-PUB-200613-9
- atp1a1a.1: (surface feature shape) atp1a1a.1<hi3475Tg/hi3475Tg> ZDB-PUB-040708-1; (unstructured) atp1a1a.1<m273/m273> (AB) ZDB-PUB-970210-14; (decreased size) atp1a1a.1<m273/m273> (AB) ZDB-PUB-970210-14; 26 more
- atp5if1a: (apoptotic process increased occurrence) atp5if1a<tq209/tq209> ZDB-PUB-180606-3; (decreased amount) atp5if1a<tq209/tq209> ZDB-PUB-180606-3; (microglial cell increased amount) atp5if1a<tq209/tq209> ZDB-PUB-180606-3
- atp5po: (quality) atp5po<hi3619Tg> ZDB-PUB-060503-2
- atp6ap2: (edematous) atp6ap2<p250/p250> (AB/TU) ZDB-PUB-120404-16
- atp6v0ca: (necrotic) atp6v0ca<hi1207Tg> ZDB-PUB-060503-2; (necrotic) atp6v0ca<hi1207Tg/hi1207Tg> ZDB-PUB-020521-9
- atp6v1f: (necrotic) atp6v1f<hi1988Tg> ZDB-PUB-060503-2
- atp6v1h: (necrotic) atp6v1h<hi923Tg/hi923Tg> ZDB-PUB-020521-9; (necrotic) atp6v1h<hi923Tg> ZDB-PUB-060503-2
- atp7a: (copper-63 decreased amount) atp7a<gw71/gw71> ZDB-PUB-180606-2
- atxn3: (decreased size) WT + MO2-atxn3 ZDB-PUB-201120-94
- aurka: (decreased size) WT + MO1-aurka ZDB-PUB-130204-4; (immature) WT + MO1-aurka ZDB-PUB-130204-4; (malformed) WT + MO1-aurka ZDB-PUB-130204-4
- aurkb: (necrotic) aurkb<hi3986Tg> ZDB-PUB-060503-2; (necrotic) aurkb<hi1045Tg/hi1045Tg> (AB) ZDB-PUB-090629-17; (necrotic) WT + MO2-aurkb ZDB-PUB-090629-17; 2 more
- awa: (necrotic) awa<tm17/tm17> ZDB-PUB-060503-2
- axin1: (quality) axin1<tm13/tm13> ZDB-PUB-060503-2
- b3galnt2: (hydrocephalic) WT + MO1-b3galnt2 + MO4-tp53 ZDB-PUB-130313-10
- badb: (morphology) AB + MO4-badb ZDB-PUB-210603-2; (increased width) AB + MO4-badb ZDB-PUB-210603-2; (shortened) AB + MO4-badb ZDB-PUB-210603-2
- balh: (quality) balh<tp71d/tp71d> ZDB-PUB-060503-2
- bbs1: (hydrocephalic) WT + MO2-bbs1 ZDB-PUB-131025-1
- bbs9: (hydrocephalic) WT + MO2-bbs9 ZDB-PUB-120409-16
- bch: (morphology) bch<ti282b/ti282b> ZDB-PUB-970210-16; (quality) bch<ti282b/ti282b> ZDB-PUB-060503-2
- bcl11aa: (decreased volume) AB + MO2-bcl11aa + MO4-tp53 ZDB-PUB-161007-22
- bcl11ab: (decreased volume) AB + MO1-bcl11ab + MO4-tp53 ZDB-PUB-161007-22
- beb: (quality) beb<m240> (AB) ZDB-PUB-060503-2
- bicdl1: (malformed) WT + MO1-bicdl1 + MO2-bicdl1 ZDB-PUB-100408-14
- bida: (folded) bid<to15c/to15c> ZDB-PUB-970210-17; (quality) bid<to15c> ZDB-PUB-060503-2
- birc2: (necrotic) birc2<hi2026aTg> ZDB-PUB-060503-2
- birc5a: (apoptotic) WT + MO1-birc5a + MO2-birc5a ZDB-PUB-070523-24; (necrotic) birc5a<hi1326Tg> ZDB-PUB-060503-2; (decreased size) WT + MO1-birc5a ZDB-PUB-090330-14; 3 more
- birc5b: (decreased size) WT + MO1-birc5b ZDB-PUB-090330-14
- blc: (degenerate) blc<th204b/th204b> ZDB-PUB-970210-16; (degenerate) blc<ts23/ts23> ZDB-PUB-970210-16; (degenerate) blc<ty89/ty89> ZDB-PUB-970210-16
- bltp1: (hydrocephalic) TU + MO2-kiaa1109 ZDB-PUB-180102-1; (hydrocephalic) TU + MO1-kiaa1109 ZDB-PUB-180102-1
- bnc2: (hydrocephalic) AB/TL + CRISPR2-bnc2 ZDB-PUB-190507-29; (hydrocephalic) AB/TL + MO1-bnc2 ZDB-PUB-190507-29
- borcs8: (decreased area) AB/TL + CRISPR1-borcs8 + CRISPR2-borcs8 + CRISPR3-borcs8 ZDB-PUB-231222-5
- bot: (quality) bot<m663> (AB) ZDB-PUB-060503-2
- brd: (necrotic) brd<tv59y/tv59y> ZDB-PUB-060503-2; (necrotic) brd<ty91/ty91> ZDB-PUB-060503-2; (necrotic) brd<tl21/tl21> ZDB-PUB-060503-2; 10 more
- brd2a: (cell death increased occurrence) AB + MO3-brd2a + MO4-tp53 ZDB-PUB-170528-4; (structure) AB + MO3-brd2a + MO4-brd2a ZDB-PUB-170528-4; (decreased size) AB + MO4-brd2a ZDB-PUB-170528-4; 10 more
- btbd9: (decreased size) WT + MO1-btbd9 ZDB-PUB-151109-1
- bud13: (morphology) bud13<ya103/ya103> ZDB-PUB-180704-7
- bud31: (necrotic) bud31<hi1034aTg> ZDB-PUB-060503-2
- bysl: (quality) bysl<hi3351Tg> ZDB-PUB-060503-2
- c1ql4l: (cell apoptotic) WT + MO1-c1ql4l ZDB-PUB-080610-2
- ca8 (carbonic anhydrase 8 (inactive)): (deformed) AB/TU + CRISPR5-ca8 + CRISPR6-ca8 + CRISPR7-ca8 + CRISPR8-ca8 ZDB-PUB-240407-3
- cables1: (apoptotic) AB/TU + MO1-cables1 + MO4-tp53 ZDB-PUB-110103-18; (apoptotic) AB/TU + MO1-cables1 ZDB-PUB-110103-18
- cacna1c: (decreased size) cacna1c<m458> ZDB-PUB-020402-11; (hydrocephalic) AB + MO3-cacna1c ZDB-PUB-140513-210
- camk2g1: (hydrocephalic) WT + MO1-camk2g1 ZDB-PUB-110719-12
- camk2n2b: (malformed) WT + MO1-camk2n2b + MO4-tp53 ZDB-PUB-101011-53
- capn1a: (microtubule cytoskeleton disorganized) AB/TU + MO1-capn1a ZDB-PUB-160507-4; (hydrocephalic) AB/TU + MO1-capn1a ZDB-PUB-160507-4
- cat7l: (decreased size) TU + MO1-cat7l ZDB-PUB-160715-8
- catip: (necrotic) WT + MO2-catip ZDB-PUB-140402-20; (necrotic) WT + MO1-catip ZDB-PUB-140402-20; (malformed) WT + MO1-catip ZDB-PUB-140402-20; 1 more
- cav1: (structure) WT + MO2-cav1 ZDB-PUB-061227-25; (structure) WT + MO1-cav1 ZDB-PUB-061227-25
- cbsb: (homocysteine increased amount) cbsb<mw207/mw207> ZDB-PUB-180306-5; (homocysteine increased amount) WT + MO2-cbsb ZDB-PUB-180306-5
- ccm2: (anatomical surface lesioned) y1Tg + CRISPR1-ccm2 + CRISPR2-ccm2 + CRISPR3-ccm2 + CRISPR4-ccm2 ZDB-PUB-210521-4; (hemorrhagic) y1Tg + CRISPR1-ccm2 + CRISPR2-ccm2 + CRISPR3-ccm2 + CRISPR4-ccm2 ZDB-PUB-210521-4
- ccna2: (decreased size) ccna2<hi2696Tg/hi2696Tg> ZDB-PUB-111117-46
- ccndx: (cell population proliferation decreased occurrence) WT + MO1-ccndx ZDB-PUB-160622-9
- ccsapb (centriole, cilia and spindle associated protein b): (decreased object quality) AB + MO1-ccsapb + MO4-tp53 ZDB-PUB-120412-14
- cct2: (morphology) WT + MO2-cct2 ZDB-PUB-100119-20; (morphology) WT + MO1-cct2 ZDB-PUB-100119-20; (morphology) cct2<hi1269Tg/hi1269Tg> ZDB-PUB-100119-20
- cct3: (morphology) WT + MO1-cct3 ZDB-PUB-100119-20
- cd164: (hydrocephalic) AB + MO1-cd164 ZDB-PUB-120928-8
- cd248b: (morphology) AB + MO1-cd248b ZDB-PUB-190828-7
- cdc14b: (hydrocephalic) WT + MO3-cdc14b ZDB-PUB-110103-5; (hydrocephalic) WT + MO2-cdc14b ZDB-PUB-110103-5; (hydrocephalic) WT + MO1-cdc14b ZDB-PUB-110103-5; 1 more
- cdc37: (necrotic) cdc37<hi2062Tg> ZDB-PUB-060503-2
- cdc42: (hydrocephalic) WT + MO1-cdc42 ZDB-PUB-130709-72
- cdca8: (necrotic) cdca8<hi2039bTg> ZDB-PUB-060503-2; (necrotic) cdca8<hi1780aTg> ZDB-PUB-060503-2
- cdh2: (morphology) cdh2<p79emcf/p79emcf> ZDB-PUB-071210-3; (morphology) cdh2<hi1389Tg/hi1389Tg> ZDB-PUB-040708-1; (malformed) cdh2<tm101/tm101> ZDB-PUB-070912-10; 22 more
- cdh4: (disorganized) WT + MO1-cdh4 ZDB-PUB-050603-2; (disorganized) WT + MO2-cdh4 ZDB-PUB-050603-2
- cdh5: (blood vessel broken) s843Tg + MO2-cdh5 ZDB-PUB-170422-7
- cdipt: (morphology) WT + MO3-cdipt ZDB-PUB-120510-20
- cdk10: (branching morphogenesis of a nerve decreased occurrence) WT + MO1-cdk10 + MO4-tp53 ZDB-PUB-130816-36; (decreased size) WT + MO1-cdk10 + MO4-tp53 ZDB-PUB-130816-36; (apoptotic) WT + MO1-cdk10 + MO4-tp53 ZDB-PUB-130816-36
- cdk5: (motor neuron increased amount) rw0Tg + MO2-cdk5 ZDB-PUB-090616-60
- cdk9: (apoptotic body increased amount) WIK + MO3-cdk9 ZDB-PUB-161008-8
- cdkl1: (malformed) AB + MO1-cdkl1 ZDB-PUB-110713-71
- cdkl5: (decreased volume) cdkl5<sa21938/sa21938>; knu3Tg ZDB-PUB-211217-11
- cdnf: (5-Hydroxytryptophol decreased amount) cdnf<hki3/hki3> ZDB-PUB-200708-23; (increased amount) cdnf<hki3/hki3> ZDB-PUB-200708-23; (dihydroxyphenylacetic acid decreased amount) cdnf<hki3/hki3> ZDB-PUB-200708-23; 4 more
- cdt1: (decreased size) cdt1<zju601/zju601> (AB) ZDB-PUB-231114-23
- cebpa: (macrophage absent) cebpa<hkz7/hkz7> ZDB-PUB-161025-44
- cenpf: (hydrocephalic) AB/TL + MO2-cenpf ZDB-PUB-170214-231
- cenph: (apoptotic) cenph<tsu055Gt/tsu055Gt> ZDB-PUB-100625-28
- cep120 (centrosomal protein 120): (hydrocephalic) WT + MO1-cep120 ZDB-PUB-141102-1
- cep162: (hydrocephalic) AB + MO1-cep162 + MO4-tp53 ZDB-PUB-170525-4
- cep164: (hydrocephalic) WT + MO1-cep164 + MO4-tp53 ZDB-PUB-120807-42
- cep20: (hydrocephalic) AB + MO1-cep20 ZDB-PUB-181127-82; (hydrocephalic) AB + MO2-cep20 ZDB-PUB-181127-82; (hydrocephalic) cep20<zf3083/zf3083> ZDB-PUB-181127-82
- cep290: (infiltrative) WT + MO1-cep290 ZDB-PUB-060517-14; (hydrocephalic) WT + MO5-cep290 ZDB-PUB-080902-6; (hydrocephalic) WT + MO5-cep290 ZDB-PUB-100309-16; 3 more
- cep41: (hydrocephalic) WT + MO1-cep41 ZDB-PUB-120117-22
- cep55l: (cell death increased process quality) cep55l<e48/e48> ZDB-PUB-150211-5; (edematous) WT + MO1-cep55l ZDB-PUB-150211-5; (edematous) cep55l<e48/e48> ZDB-PUB-150211-5; 4 more
- cert1a: (apoptotic) WT + MO2-cert1a ZDB-PUB-080422-17; (apoptotic) WT + MO1-cert1a ZDB-PUB-080422-17
- cetn4: (hydrocephalic) WT + MO3-cetn4 ZDB-PUB-111207-3; (hydrocephalic) WT + MO4-cetn4 ZDB-PUB-111207-3
- cfap161: (hydrocephalic) AB/TU + MO1-cfap161 ZDB-PUB-131108-21
- cfap298: (hydrocephalic) AB/TU + MO1-cfap298 ZDB-PUB-131108-21
- cfap52: (hydrocephalic) WT + MO1-cfap52 ZDB-PUB-070409-5; (hydrocephalic) WT + MO2-cfap52 ZDB-PUB-070409-5
- cfap53: (hydrocephalic) WT + MO1-cfap53 ZDB-PUB-141217-15; (hydrocephalic) WT + MO2-cfap53 ZDB-PUB-141217-15
- cftr: (right side mislocalised) cftr<pd1048/pd1048> (AB/TU) ZDB-PUB-160615-2; (spatial pattern) cftr<pd1048/pd1048> (AB/TU) ZDB-PUB-160615-2
- cfy: (quality) cfy<mi1> ZDB-PUB-060503-2
- chaf1b: (degenerate) chaf1b<nt2/nt2> ZDB-PUB-140513-284
- chd3 (chromodomain helicase DNA binding protein 3): (edematous) WT + MO2-chd3 ZDB-PUB-151109-1
- chd7: (glial cell (sensu Vertebrata) decreased amount) TU + MO8-chd7 ZDB-PUB-160716-5; (increased amount) chd7<ck004a/+> ZDB-PUB-191015-18; (decreased amount) chd7<ck004a/+> ZDB-PUB-191015-18; 2 more
- chd8: (increased size) zf3283Tg + CRISPR2-chd8 ZDB-PUB-201223-9; (increased size) WT + MO3-chd8 ZDB-PUB-141009-2
- chmp7: (decreased volume) chmp7<mnu7/+>; knu3Tg ZDB-PUB-201120-62
- chrd: (anterior region decreased size) TL + MO2-chrd ZDB-PUB-080218-3; (anterior region decreased size) TL + MO1-chrd ZDB-PUB-080218-3; (quality) chrd<tm84/tm84> ZDB-PUB-060503-2; 2 more
- chrnd: (quality) chrnd<tj19d/tj19d> ZDB-PUB-060503-2
- chst6: (decreased distribution) chst6<ibg3/ibg3> (AB) ZDB-PUB-241207-2; (decreased distribution) chst6<ibg1/ibg1> (AB) ZDB-PUB-241207-2
- churc1: (structure) WT + MO1-churc1 ZDB-PUB-071118-22
- chy: (necrotic) chy<t23198> (TU) ZDB-PUB-060503-2
- clasp1b: (necrotic) clasp1b<hi2820Tg/hi2820Tg> ZDB-PUB-040708-1; (morphology) clasp1b<hi2820Tg/hi2820Tg> ZDB-PUB-040708-1; (quality) clasp1b<hi2820Tg> ZDB-PUB-060503-2
- clic5b: (hydrocephalic) AB/TL + MO2-clic5b ZDB-PUB-231018-54; (hydrocephalic) AB/TL + MO1-clic5b ZDB-PUB-231018-54
- cln3: (morphology) TL + MO1-cln3 ZDB-PUB-160622-4; (neuron decreased amount) knu3Tg + MO1-cln3 ZDB-PUB-160622-4; (lysosome hypertrophic) TL + MO1-cln3 ZDB-PUB-160622-4; 6 more
- clp1: (degenerate) clp1<amc1/amc1> ZDB-PUB-140513-86
- clu: (apoptotic) WT + MO1-clu ZDB-PUB-141202-9
- cnbpa: (apoptotic) WT + MO2-cnbpa ZDB-PUB-140826-5; (necrotic) WT + MO2-cnbpa ZDB-PUB-111027-14; (malformed) WT + MO1-cnbpa ZDB-PUB-070513-1
- cndp1: (carnosine metabolic process decreased occurrence) cndp1<zf3243/zf3243> ZDB-PUB-190511-4; (carnosine metabolic process decreased occurrence) cndp1<zf3241/zf3241> ZDB-PUB-190511-4; (carnosine increased amount) cndp1<zf3241/zf3241> ZDB-PUB-190511-4; 3 more
- cnot3a: (edematous) TU + MO1-cnot3a ZDB-PUB-190625-5
- cnot8: (edematous) cnot8<m1061/m1061> ZDB-PUB-141206-5
- coasy: (cell death increased process quality) AB + MO1-coasy ZDB-PUB-161129-5; (morphology) AB + MO1-coasy ZDB-PUB-161129-5
- cob: (necrotic) cob<m185> (AB) ZDB-PUB-060503-2
- cobl: (edematous) AB + MO3-cobl ZDB-PUB-121206-35; (edematous) AB + MO4-cobl ZDB-PUB-121206-35
- col8a1a: (quality) col8a1a<m208> (AB) ZDB-PUB-060503-2
- copa: (quality) copa<m456/m456> (AB) ZDB-PUB-060503-2
- coq2: (edematous) WT + MO1-coq2 ZDB-PUB-130213-4
- coro1a: (morphology) WT + MO1-coro1a ZDB-PUB-120510-20
- crb2a: (quality) crb2a<m98/m98> (AB) ZDB-PUB-060503-2; (quality) crb2a<m320> (AB) ZDB-PUB-060503-2; (morphology) crb2a<m298/m298> (AB) ZDB-PUB-970210-22; 5 more
- crb2b (crumbs cell polarity complex component 2b): (apical margin absent) crb2b<zju201/zju201> (AB/TU) ZDB-PUB-210328-2
- crbn: (apoptotic process increased occurrence) WT + MO2-crbn ZDB-PUB-190507-40
- crppa: (hydrocephalic) WT + MO1-crppa ZDB-PUB-120424-27; (hydrocephalic) WT + MO2-crppa ZDB-PUB-120424-27
- csf1ra (colony stimulating factor 1 receptor, a): (lacks all parts of type microglial cell) WT + MO1-csf1ra ZDB-PUB-120416-7; (macrophage decreased amount) csf1ra<j4blue/j4blue> (AB) ZDB-PUB-170829-5
- ctcf: (increased distribution) ctcf<upo370/upo370> ZDB-PUB-210915-2
- ctnnb1: (decreased size) w25Tg + MO1-ctnnb1 ZDB-PUB-080722-32; (morphology) w25Tg + MO1-ctnnb1 ZDB-PUB-080722-32
- ctnnb2: (decreased amount) AB + MO1-ctnnb2 ZDB-PUB-150626-1
- ctnnd2b: (hydrocephalic) rw0Tg + MO2-ctnnd2b ZDB-PUB-141205-3; (hydrocephalic) rw0Tg + MO1-ctnnd2b ZDB-PUB-141205-3
- ctns: (cystine increased amount) ctns<sa14661/sa14661> (AB) ZDB-PUB-210911-11; (cystine increased amount) ctns<sa14661/sa14661> ZDB-PUB-170216-2
- cud: (quality) cud<m432> (AB) ZDB-PUB-060503-2; (quality) cud<m409> (AB) ZDB-PUB-060503-2
- cwf19l2: (necrotic) cwf19l2<hi1537Tg> ZDB-PUB-060503-2
- cyfip2: (quality) cyfip2<ta229f/ta229f> ZDB-PUB-060503-2; (quality) cyfip2<tr230b/tr230b> ZDB-PUB-060503-2
- cygb1: (decreased amount) cygb1<uhh1/uhh1> (TU) ZDB-PUB-230810-43; (absent) cygb1<uhh1/uhh1> (TU) ZDB-PUB-230810-43
- dad: (quality) dad<m549> (AB) ZDB-PUB-060503-2
- dcdc2b: (hydrocephalic) WT + MO1-dcdc2b ZDB-PUB-150106-3
- ddb1: (decreased size) WT + MO1-ddb1 + MO4-tp53 ZDB-PUB-150801-8; (proliferative region decreased amount) ddb1<m863/m863> ZDB-PUB-150801-8; (decreased size) WT + MO2-ddb1 + MO4-tp53 ZDB-PUB-150801-8; 3 more
- ddc: (apoptotic) AB/TU + MO1-ddc ZDB-PUB-130903-34; (has fewer parts of type cell) AB/TU + MO1-ddc ZDB-PUB-130903-34; (decreased volume) AB/TU + MO1-ddc ZDB-PUB-130903-34
- ddf: (quality) ddf<tc289> ZDB-PUB-060503-2; (quality) ddf<ta50> ZDB-PUB-060503-2; (quality) ddf<tj6> ZDB-PUB-060503-2; 1 more
- ddx18: (necrotic) ddx18<hi1727Tg> ZDB-PUB-060503-2; (edematous) ddx18<hi1727Tg/hi1727Tg> ZDB-PUB-110613-24
- ddx19b: (necrotic) ddx19b<hi1464Tg> ZDB-PUB-060503-2; (necrotic) ddx19b<hi1464Tg/hi1464Tg> ZDB-PUB-020521-9; (necrotic) ddx19b<zf452/zf452> ZDB-PUB-130830-3; 1 more
- ddx27 (DEAD-box helicase 27): (quality) ddx27<hi1086aTg> ZDB-PUB-060503-2
- ddx3xb: (decreased size) WT + MO1-ddx3xb ZDB-PUB-151109-1
- ddx46: (apoptotic) ddx46<ha4/ha4> (AB) ZDB-PUB-120327-7
- ddx54: (necrotic) ddx54<hi1447Tg> ZDB-PUB-060503-2
- ddx56: (quality) ddx56<hi3073Tg> ZDB-PUB-060503-2
- def6a: (morphology) WT + MO2-def6a ZDB-PUB-111115-2; (morphology) WT + MO1-def6a ZDB-PUB-111115-2
- deg: (quality) deg<m412> (AB) ZDB-PUB-060503-2
- dem: (quality) dem<m790> (AB) ZDB-PUB-060503-2
- depdc5: (increased amount) depdc5<udm102/udm102> (TL) ZDB-PUB-180605-2; (decreased amount) depdc5<udm102/udm102> (TL) ZDB-PUB-180605-2
- dfd: (necrotic) dfd<tj241a/tj241a> ZDB-PUB-060503-2; (degenerate) dfd<tj241a/tj241a> ZDB-PUB-970210-32; (degenerate) dfd<tj241a/tj241a> ZDB-PUB-970210-16
- dgn: (quality) dgn<m94> (AB) ZDB-PUB-060503-2; (quality) dgn<m372> (AB) ZDB-PUB-060503-2
- dharma: (quality) dharma<th211/th211> ZDB-PUB-060503-2; (morphology) dharma<m168/m168> (AB) ZDB-PUB-970210-22
- dhcr7: (decreased area) dhcr7<oi14/oi14> ZDB-PUB-240417-4; (cholesta-5,7-dien-3beta-ol increased amount) dhcr7<oi14/oi14> ZDB-PUB-240417-4; (cholesterol decreased amount) dhcr7<oi14/oi14> ZDB-PUB-240417-4; 6 more
- dhd: (quality) dhd<m175> (AB) ZDB-PUB-060503-2
- dhx15: (necrotic) dhx15<zf3775/zf3775> (AB) ZDB-PUB-210603-48; (edematous) dhx15<idb1/idb1>; la116Tg; zf3396Tg ZDB-PUB-211022-4
- dhx16: (quality) dhx16<hi4049Tg> ZDB-PUB-060503-2
- dhx37: (anterior region decreased size) WT + MO3-dhx37 ZDB-PUB-150404-2; (anterior region decreased size) dhx37<ws09771Tg/ws09771Tg> ZDB-PUB-150404-2
- dicer1: (morphology) dicer1<sa9205/sa9205> ZDB-PUB-190308-12
- dio2: (decreased amount) dio2<lv1/lv1> ZDB-PUB-160902-11
- dis: (morphology) dis<m704/m704> (AB) ZDB-PUB-970210-22; (quality) dis<m704> (AB) ZDB-PUB-060503-2
- disc1: (morphology) WT + MO5-disc1 ZDB-PUB-111122-37; (increased distribution) disc1<biz101/biz101> ZDB-PUB-230707-39
- disp1: (quality) disp1<th6/th6> ZDB-PUB-060503-2; (quality) disp1<ty60/ty60> ZDB-PUB-060503-2; (quality) disp1<tu214/tu214> ZDB-PUB-060503-2; 2 more
- dlx5a: (decreased amount) dlx5a<ot502/ot502> ZDB-PUB-210723-6
- dmrt3a: (absent) dmrt3a<uu232/uu232> (AB) ZDB-PUB-200503-3
- dnaaf1 (dynein axonemal assembly factor 1): (left/right pattern formation decreased process quality) dnaaf1<tm317b/tm317b> ZDB-PUB-240804-1
- dnaaf19: (hydrocephalic) WT + MO1-dnaaf19 ZDB-PUB-120516-10
- dnaaf3: (hydrocephalic) WT + MO1-dnaaf3 ZDB-PUB-120306-22; (hydrocephalic) WT + MO2-dnaaf3 ZDB-PUB-120306-22
- dnaaf4: (hydrocephalic) AB + MO2-dnaaf4 ZDB-PUB-130607-13; (hydrocephalic) WT + MO3-dnaaf4 + MO4-dnaaf4 ZDB-PUB-130805-19; (hydrocephalic) AB + MO1-dnaaf4 ZDB-PUB-130607-13
- dnase2: (double-stranded DNA binding increased occurrence) dnase2<nii3/nii3> ZDB-PUB-210527-2
- dnmbp: (hydrocephalic) WT + MO2-dnmbp ZDB-PUB-160222-3; (hydrocephalic) WT + MO1-dnmbp ZDB-PUB-160222-3
- dnmt3bb.2: (decreased size) WT + MO1-dnmt3bb.2 ZDB-PUB-091215-18
- doc2a: (morphology) WT + MO1-doc2a ZDB-PUB-120510-20
- dock4a (dedicator of cytokinesis 4a): (morphology) w25Tg + MO1-dock4a ZDB-PUB-080722-32; (decreased size) w25Tg + MO1-dock4a ZDB-PUB-080722-32; (decreased size) TL + MO1-dock4a ZDB-PUB-080722-32
- dolk: (neuronal cell body increased amount) dolk<p420/p420> ZDB-PUB-210602-11; (axon decreased amount) dolk<p420/p420> ZDB-PUB-210602-11; (neuronal cell body mislocalised) dolk<p420/p420> ZDB-PUB-210602-11
- drc2 (dynein regulatory complex subunit 2): (hydrocephalic) AB/TU + MO1-drc2 ZDB-PUB-131108-21
- drd2a: (decreased size) WT + MO1-drd2a ZDB-PUB-051214-22
- drd2b: (decreased size) WT + MO1-drd2b ZDB-PUB-051214-22
- drd2l: (decreased size) WT + MO1-drd2l ZDB-PUB-051214-22
- dre-mir-132-1: (blood vessel broken) s843Tg + MO1-dre-mir-132-1 ZDB-PUB-170422-7; (blood vessel endothelial cell separated from blood vessel endothelial cell) s843Tg + MO1-dre-mir-132-1 ZDB-PUB-170422-7; (blood vasculature decreased amount) s843Tg + MO1-dre-mir-132-1 ZDB-PUB-170422-7
- dre-mir-143-1: (hypoplastic) WT + MO1-dre-mir-143-1 ZDB-PUB-101011-3
- dre-mir-148: (morphology) WT + MO1-dre-mir-148 ZDB-PUB-130805-11
- dre-mir-462 (microRNA 462): (apoptotic) WT + MO1-dre-mir-462 ZDB-PUB-181127-30
- dre-mir-731: (reactive oxygen species increased distribution) dre-mir-731<zf3567/zf3567> (AB) ZDB-PUB-220330-5; (apoptotic) WT + MO1-dre-mir-731 ZDB-PUB-181127-30
- dri: (quality) dri<mi98> ZDB-PUB-060503-2
- dtl: (necrotic) dtl<hi3627Tg> ZDB-PUB-060503-2; (necrotic) dtl<hi447Tg> ZDB-PUB-060503-2
- dtx1: (neuroblast decreased amount) TU + MO1-dtx1 ZDB-PUB-151231-7
- dtymk: (degenerate) dtymk<zf3834/zf3834> (AB) ZDB-PUB-211221-7; (edematous) dtymk<zf3834/zf3834> (AB) ZDB-PUB-211221-7
- dul: (quality) dul<tu45/tu45> ZDB-PUB-060503-2; (decreased size) dul<th34/th34> ZDB-PUB-970210-29; (degenerate) dul<tu45/tu45> ZDB-PUB-970210-16; 1 more
- dvl2: (apoptotic process increased occurrence) WT + MO2-dvl2 ZDB-PUB-141203-70; (cell population proliferation decreased occurrence) WT + MO2-dvl2 ZDB-PUB-141203-70
- dync1h1: (decreased size) dync1h1<hi3684Tg/hi3684Tg> ZDB-PUB-141210-13; (decreased size) WT + MO1-dync1h1 + MO4-tp53 ZDB-PUB-141210-13; (decreased size) dync1h1<vu76/vu76> ZDB-PUB-141210-13; 1 more
